Transcription factor: MYC (MYC proto-oncogene, bHLH transcription factor)
Species: Homo sapiens
Database: ChEA3 tissue library, innate immunity
Content: genes co-expressed with the factor in samples of this tissue

Co-expressed genes (300):
TERT, SRM, PA2G4, ELANE, PRTN3, SAMD10, MAZ, ISL2, ANO7, MPO, NOP14, FBRSL1, KNOP1P4, RP11-802O23.4, RP11-1259L22.2, SLC25A10, MS4A3, DDX11, PRRT4, AC009065.1, TAF4B, SNAPC4, DEFA1, SUMO2P14, FBL,
NBEAL1, LLNLR-304A6.2, KMT2D, U2AF2, RNF44, RP11-392E22.9, SF3B4, LYAR, AC004057.1, NOC2L, NPW, SRP72, POLR1A, CCDC86, SF3A2, MRPL3, MBD6, DDX21, NFIC, NEIL3, NUCB2, POM121, RP11-274B21.2, SLC35F2, TCOF1,
CDH24, NTNG2, SNRPA, NME1, CTD-2369P2.12, PPRC1, PSME3, MROH6, SPDYE22P, OLIG1, BANF1, DAZAP1, NAT10, BAHCC1, SLC43A1, RPS2, WDR90, IGF2BP1, TRAP1, KHSRP, ATXN2L, RP11-384K6.6, GS1-184P14.2, KRTAP4-16, ADGB,
UBAP2, PGAM5, CS, RP1-85D24.3, FOXP4, MYBBP1A, RWDD4P2, ANKRD18A, CEBPZOS, EPX, NOLC1, U2SURP, SLC29A2, RPS26P6, FASN, RNPS1, RCC2, AZU1, CEBPE, XRCC3, IPO4, SPDYE5, SMIM43, SETD1A, RP11-359P18.7,
IGLL1, TMEM201, PAICS, PFAS, PUM3, POLQ, SIGMAR1, CEL, TONSL, FOXM1, PDCD11, MTATP6P1, ARG1, POLD2, DBF4B, ZBTB7A, NOP58, CICP16, P2RY2, DNAAF5, CKS1BP3, LRP3, PMS2P3, RUMY3, AL589743.1,
DDX55, PMS2P10, AL365181.1, GARS1, SOHLH2, CDT1, RECQL4, ERF, PPP5C, SLC19A1, POM121C, HNRNPA1P68, HCFC1, METTL26, CHERP, ORM2, WASH7P, MT-CO2, CNOT3, EIF3C, RBM28, SORD2P, DKC1, PTX4, MAP2K7,
MYBL2, PRG2, MCM8, ADM5, NOL6, APEX1, USP36, RP11-466H18.1, RPF2, IGSF10, PLK1, RAD23A, GMPS, SAPCD2, CHAF1A, RP11-259G18.2, WDR62, KMT2B, IMPA2, SERPINB10, BRD4, MRPL4, NDC1, AC021876.4, TICRR,
RANBP1, CPSF7, PITX1, HDGF, KNTC1, MAPK12, RBMS2P1, ANKRD18DP, SRPK1, SRCAP, PRSS57, POLR3G, GTF2IP12, PPAN-P2RY11, CTA-246H3.11, E2F1, RPL28, CDC25A, PSMG1, KIF18B, PRRC2A, DUXAP9, PHF12, CLUH, TXLNG,
PRPF19, RPL37, MCM4, CPSF1, TSLIG3A, RP3-405J10.2, POLE, SETD1B, TFDP1, USP14, SKA3, LSM12, RP3-521E19.3, RP11-96J15.1, RAC3, PUS7, NAA15, ANAPC1, FXN, MYO19, OR7E94P, MKI67, RPS17, DDX39B, PAM16,
MT-ND1, TTLL12, UBALD1, RPL27, URB1, RCC1, MDC1, HNRNPAB, RSL1D1, WDR12, CAPN15, RPL23A, GATAD2A, PVRIG2P, CEP72, EIF2S2, RP11-379K17.9, DDX18, FOSL1P1, GPATCH4, GNL3, HNRNPA1P76, PABPN1, UTP14A, MTCO1P28,
BRCA1, SLC17A9, SLC7A1, STAG3L3, WIZ, SRRT, RP11-759F5.1, CDC6, SERTAD4BP, METAP1D, SASS6, LRPPRC, TCERG1, PRR12, RUMY2, SPDYE3, AC083855.5, AC141586.5, CMSS1, PRR22, TMC8, FBXO46, BRIX1, BOP1, NOM1,
GNPNAT1, OLIG2, POLR1G, MTCO3P19, CSNK2B, ISG20L2, SORD, C21orf58, TWNK, JMJD8, ADGRG3, ORM1, RPL18A, KRI1, MTDH, MRTO4, KLRG2, ATAD3A, RP11-206L10.2, RPL27A, MT-CO3, CPNE7, AMMECR1, PPP6R1, MRPL2
